# RNA polymerase I core factor complex

Organism: Sus scrofa
Source: Gene Ontology annotations
Aspect: cellular component
Evidence codes: IBA biological aspect of ancestor; IEA electronic annotation

A RNA polymerase I-specific transcription factor complex that is required for the transcription of rDNA by RNA polymerase I. In yeast the complex consists of Rrn6p, Rrn7p, and Rrn11p.

Genes annotated directly (2):
- TAF1C (TATA-box binding protein associated factor, RNA polymerase I subunit C): part of, IEA
- TAF1B (TATA-box binding protein associated factor, RNA polymerase I subunit B): part of, IEA; IBA

Identifier: GO:0070860
Parent terms: is a RNA polymerase I transcription regulator complex
